Compounds and their targets, DrugCentral
Organism: Influenza B virus (strain B/Victoria/3/1985)

oseltamivir: Neuraminidase (P16207; pIC50 8.1; enzyme)
zanamivir: Neuraminidase (P16207; pIC50 8.4; enzyme)
